Pathway: Regulation of IFNA IFNB signaling
Species: Rattus norvegicus
Database: Reactome, Enrichment Map gene sets
Identifier: R-RNO-912694.1
Note: members projected from human orthologs

Genes (21):
- ENSRNOG00000065554
- Ifna1 (interferon, alpha 1)
- Ifna4 (interferon, alpha 4)
- Ifna4l1 (interferon, alpha 4 like 1)
- Ifnar1 (interferon alpha and beta receptor subunit 1)
- Ifnar2 (interferon alpha and beta receptor subunit 2)
- Ifnb1 (interferon beta 1)
- Jak1 (Janus kinase 1)
- LOC120103158 (interferon alpha-12-like)
- LOC120103159 (interferon alpha-12-like)
- LOC120103160 (interferon alpha-12-like)
- LOC120103161 (interferon alpha-12-like)
- LOC120103162 (interferon alpha-1-like)
- LOC120103163 (interferon alpha-12-like)
- Ptpn1 (protein tyrosine phosphatase, non-receptor type 1)
- Ptpn11 (protein tyrosine phosphatase, non-receptor type 11)
- Ptpn6 (protein tyrosine phosphatase, non-receptor type 6)
- Stat1 (signal transducer and activator of transcription 1)
- Stat2 (signal transducer and activator of transcription 2)
- Tyk2 (tyrosine kinase 2)
- Usp18 (ubiquitin specific peptidase 18)
